Abnormal Eye Anterior Chamber Depth MP:0011960
Mus musculus, Enrichr library MGI Mammalian Phenotype Level 4 2024

Set type: genes associated with a phenotype
Resource: http://www.informatics.jax.org/

Genes (46):
Abhd15 Adgrg7 Ambra1 Arhgap24 Bmp4 C11ORF54 Cbarp Csf2rb Cstb Ctsh Dact2 Dhx40 Ecrg4 Erc1 Fzd8 Gp6 Gpr101 Hibadh Il18rap Kank1 Myo1a Nlrp2 Nos2 Nr1d1 Pde4dip
Phf8 Pigq Plekhg3 Podn Prdm14 Rad9a Rasal3 Rd3 Rpl7l1 Rps6kc1 Rspo1 Sbk1 Slc37a1 Slc44a1 Tead1 Trpm6 Ube3b Vars2 Vps9d1 Wbp1l ZNF117
